Organism: Homo sapiens
Source: miEAA, NPInter precursor

microRNAs (2):
hsa-mir-6838, hsa-mir-107

microRNA set: SSBP4
